# AT5G05550 binding targets (part 1 of 2)

Organism: Arabidopsis thaliana
Source: Plant Cistrome DAP-seq (O'Malley et al. 2016)
Assay: DAP-seq on native, methylated leaf genomic DNA
Peaks: 10510
Target rule: peak summit from 1,000 bp upstream to 200 bp downstream of the gene start

Genes with a peak near their start (4553):
AT1G32020, AT1G55000, CPK16, CRSH, AT5G14450, CIPK4, AT2G19310, GDI, PMP, AT4G40070, AT1G73380, AT5G02950, AT3G01319, AT3G56290, AT3G50850, AT4G17760, AT2G33509, AT3G56010, AT1G51370, AT1G11740, AT5G59830, AT5G49525, AT1G70600, AT2G33520, AT5G22150,
KRP6, BIM2, AT4G35655, AT2G42370, ELF5A-3, SIC, AT4G03120, MBD4, PFK2, NAGS2, AT4G08263, AT5G41580, PYD4, AT5G06330, AT5G19840, AT3G21660, AT1G33350, AT1G58060, AT4G32160, MIR844, AT2G22270, PGR3, AT1G12380, AT4G18465, AT1G08845,
AT1G08580, MYB27, AT5G41770, AT5G46390, AT1G64020, AT2G43235, AT1G48280, AT3G62710, DL1B, AT5G02180, AT3G23020, CNX7, AT3G03341, AT5G42570, RH1, RAD23A, AT5G54240, AT1G06580, NDPK2, HAP6, RCY1, AT3G13224, PLDGAMMA1, AtPOT1a, CYP77B1,
AT2G26800, VDAC2, AT4G15650, AT3G50835, AT5G52970, AT4G11040, SAC3A, AT2G42030, AT3G17160, SDS, AT5G44960, DIR1, AT5G18490, AT1G23201, AT2G22821, AT1G11390, AT4G02250, AT4G32580, AT5G42140, ALB3, AT5G62290, AT3G54160, AT4G19770, AT3G47530, AT5G64170,
AT5G18710, UKL2, EBS1, AT4G14260, CYCA1;1, LRR XI-23, AT3G41979, AT2G36330, WRKY4, AT3G59890, AT3G07480, AT5G42560, RR24, SHB, AT3G17670, BZIP60, EIR1, CYP706A3, AT1G28680, AUR3, AT3G06970, AT5G08320, AT3G17030, PUMP1, AT1G55770,
AT4G39672, AT1G76405, AT4G33625, AT1G69587, AT1G76400, AT3G57030, GAMMA CAL1, AT1G71950, AT4G30662, AT5G40600, AT4G30150, AT1G74050, AT5G52410, AT1G66000, LYM3, RABG3d, AT5G02890, PUP12, AT1G42480, RGTA1, RGL1, TET7, PMT5, MAN1, EMP1,
AT2G23450, AT4G02465, FC1, RPN5B, AT3G53170, ENODL7, AT3G17998, PD1, AT1G76630, AT4G26410, RAD54, AT4G31650, RALFL22, TRFL5, FZR2, AT3G61715, POLD2, MIR777, AT2G38730, AT5G13560, CLPS3, AT3G16040, AT3G53770, CYP71B20, AT2G19280,
TAF13, AT3G04160, AT5G62840, AT5G20400, AT3G52105, AT3G09730, PMP22, AT5G56670, AT5G26110, AT4G09670, ATP3, AT2G42780, AT5G54660, FUT13, mMDH2, AT5G15880, OPT4, AT2G22400, RABA1g, AT5G04910, KAT3, TOR1, AT5G21070, AT3G27130, c-NAD-MDH1,
AT2G32030, AT3G42148, AT4G34180, AT3G03180, AT5G59613, AT3G01325, AT5G43670, AT1G68260, ACA8, AT3G15520, AT1G52530, AT3G17460, AT3G56300, VHP2;2, UMAMIT40, AT2G28620, AT5G46115, AT1G03040, AT1G19690, AT2G40660, AT5G11730, AT4G39235, TET14, AT1G13160, AT3G50790,
AT3G16020, AT1G35220, Cand7, AT2G42660, AT1G14300, AT1G63980, AT5G60615, SRO1, AT3G15710, BZO2H1, LDL2, AT4G21820, AT3G03460, MAPKKK19, HOS15, AT3G23760, AT1G01305, AT2G39100, IAA14, AT4G18920, AT3G47680, AT2G20330, AGY1, PDIL1-4, AT5G22070,
AT3G18535, AT5G60142, AT2G32020, SNRK2.1, AT1G79190, AT3G45540, AT5G35160, FT1, NAC015, NDB2, GCL1, AT1G61600, UKL5, AT1G30475, PUB39, TPS10, PI-4KBETA2, AT1G13820, SUS6, PIN4, STN7, AT3G59640, AT5G38890, AT2G35900, ACX3,
AT3G14340, AT5G45490, AT5G05210, AT1G27470, PRPL35, FIB, AT5G60670, AT2G02510, AT3G09590, MIR162a, XXT3, IAA15, AT5G03490, AT2G46290, AT5G44570, PEX11C, PMT6, DEG14, AT1G26500, IAA10, OVA6, FBX2, CDPK6, AT5G53800, AT2G37880,
PSAO, HST, KEA1, ATU2AF65A, AT1G21520, LON4, AT1G07310, AT5G16090, AT5G50360, AT3G08930, AT1G28000, ckl3, PUB17, AT1G20410, ENODL16, AT3G54363, GPAT4, GLDP2, AT5G24080, CPFTSY, AT2G36130, AT3G19895, AT5G41330, AT3G15430, AT1G25370,
AT2G04100, KCO2, AT5G46840, iqd15, AT4G39470, AT4G17620, AT2G45161, AT1G34630, AT4G08460, GolS3, AAP3, AT1G01440, RLP26, AT1G65030, DEG13, CYP81D3, AT1G54380, AT5G57070, ISI1, ANNAT8, CRK26, TRM25, AT5G07900, EMB2261, CYP707A1,
AT2G01580, GDPD5, U2AF35B, AT3G50685, FIP1[V], TIL1, LEJ2, AT1G19840, HPY2, AT3G01210, AT1G77405, AT2G24395, HCF153, AT1G28530, ICK3, AT5G18380, BAM4, AT4G22760, AGD1, AT5G25070, AT1G73890, ATXR2, AT1G36070, AT5G67510, AT2G03260,
SYP72, GMII, DPB2, AT4G38070, AT3G01620, AT1G18940, FAS2, TTN1, AT5G14860, AT3G18870, CPSF100, AT2G22610, AT3G27420, APC1, AT5G07140, DGS1, AT3G28695, AT5G52420, RAD51B, FLN1, AT5G38650, AT1G77010, AT2G33435, LCL1, SULTR1;2,
CYP705A21, NOP56, AT5G61490, AT4G28990, RKF3, AT5G19940, AT5G19670, AT5G47590, AT3G60075, AT5G05330, emb1513, AT4G02210, AT5G23250, AT3G15110, AT3G62528, AT3G57570, AT1G66430, SGR2, AT4G15020, AT5G66340, DRNL, GRP20, AT4G13370, AT1G30910, AT5G20180,
AT4G15450, AT3G07910, MPK3, AT3G25233, PES2, EC1.5, AT3G01490, AT5G12120, RH20, AT1G06590, TAFII21, CLV1, AT1G09730, PREP1, AT3G15830, LBD20, AT1G03960, PyrD, AT3G58480, ADA2A, AT3G02430, AT1G27690, AT3G22070, SAC3B, AT3G04180,
GDPD4, CLT1, AT5G08270, ABCG34, AT5G23110, AT1G28410, AT2G30505, AT1G59970, AT5G44705, AT1G05805, TDT, BS14A, MPK6, AT2G02410, IDH-VI, AT1G04930, AT1G14670, RPT1A, DI19, AT3G06440, AT5G02530, AT5G42500, ATXR5, AT5G52990, PTP1,
RALFL17, ASG3, LDA, TCP8, AT5G02090, AT1G15970, AT3G41761, scpl48, AT2G41705, MCM5, PSAE-1, AT2G27660, PAH2, BAG5, AT2G09990, AT5G15022, AT4G22160, MED32, VAB1, AT5G60630, AT5G55670, LBD19, AT5G14720, AT1G15240, AT1G17450,
AT3G13420, CCR3, AT3G48950, AT1G69485, AT1G48170, SRP3, AT1G74545, AT3G45230, AT3G51470, AT3G56890, DOR, AT5G49680, MCM9, SKIP4, AAT, AT2G45620, TOC159, TRP1, AT1G59860, AT2G33510, UGT72B3, UGE2, AT4G29530, AT1G43005, AT1G70420,
TLP7, AT1G55210, AT4G19800, bZIP19, AT3G45630, AT2G37730, ISPD, AT4G28020, AT4G25070, FLS4, AT3G11470, AT2G19340, AT1G52930, MEE34, AT4G16150, AT4G38495, AT5G06480, AT1G27210, AT2G33690, AT2G42110, AT2G27790, EMB976, AT2G28050, AT4G26965, AT1G64260,
KNAT2, ACR11, AT5G45760, AT1G68070, ARFD1A, AT1G32570, SRS5, AT5G44500, AT1G73970, AT5G63000, RAP2.7, RPT5A, AT2G27940, ERF3, AT1G45160, AT5G14990, AT5G53440, PIN6, AT1G71528, AT4G18520, HOL3, AT3G24929, CTEXP, AT4G20030, AT1G17680,
GLIP3, CPK21, EXL3, AT4G11230, AT2G19630, MBD8, AT1G76994, ORC6, AT3G25610, AT2G44630, P4H2, AT5G16200, AT1G34350, AT2G28430, AT2G37580, AT1G67620, NHL3, AT5G43930, AT1G68280, PP2CG1, CRL1, AT1G30730, CYP721A1, AT3G49645, AT5G25560,
NAC004, AT2G29679, AT3G07470, AT1G17850, AT5G17270, AT5G58980, STRS1, AT4G01860, AT2G43110, MUR1, TOC64-III, ASY1, GONST2, AT3G03610, AT5G38680, AT2G29590, AT5G14105, AT1G53780, AT4G18460, IRX14-L, DiT1, BZIP25, AT5G62370, ADF6, AT3G60960,
UK/UPRT1, TCP-1, AT5G13340, LACS6, MKS1, AT4G12600, SCL28, XF1, AT1G18382, AT1G77090, AT1G75300, AT1G68360, AT1G19680, AT1G23440, CUTA, AT5G01880, AT5G22440, TRM21, FASS, AT1G44890, BIG, MSRB3, AT2G21780, PRHA, GC5,
ABCB29, UCP3, AT5G15070, AT1G51580, AT4G31530, AT3G06980, AT4G00985, TOM3, AT4G15930, AT1G67360, GLCAK, SQE2, AT5G44540, CNX3, STP12, AT4G38310, DHS1, EMB3103, SHV3, ORC3, AT1G75200, AT2G46915, RABA2D, SE, ARP5,
AT1G17620, TUB4, AT5G63100, AT3G10680, AT1G79740, AT3G25805, AT5G61190, APG3, AT5G38670, AT1G45165, ckl4, AT2G01010, AT1G18680, TRX z, NAP7, AT5G63080, AT3G57970, AT2G07827, AT1G19310, AT3G10180, AT2G37370, SNM1, PDIL5-1, AT1G63110, AT1G20230,
RUG2, AT4G16710, AT2G25570, AT3G13226, AT1G44780, AT2G36220, AT5G21970, PEX6, HINT4, VTC5, EMB3142, AT2G45540, WRKY43, AT5G11600, RALFL33, AT3G15980, MYB97, AT4G01280, AT4G11450, AGL31, AT1G17520, AT5G07890, AT5G52980, PA200, AT4G10140,
E2F1, AT5G09430, AT3G59950, AT5G15220, AT2G31902, AR401, AT2G36885, AT3G24730, AMT2, AT4G02425, AT3G24740, AT5G19050, AT1G27750, AT2G47340, AT2G43150, GAMMA CAL2, AT5G10700, TAF7, MEE51, AT4G23620, AT4G18490, COS1, AT5G40670, AT1G29640, ARF6,
TLP2, AT2G38100, AT4G37830, LRB1, NFU5, AT5G61360, AT3G57100, OTP85, OPT6, AT4G18580, AT1G68600, EDF3, AT5G47210, AT3G48800, AT5G46910, AT3G01850, AT2G30300, AT4G08240, AT2G45670, AT4G29400, AT4G24025, AT1G62820, FRS6, AT2G44830, AT2G42770,
AT5G57580, AT5G03100, AT5G41130, AT4G26820, AT5G44450, BNS, ATSAC1, AT3G55600, AT3G52120, APG10, AT5G41765, FRI, PP2-B1, AT1G03370, TPS9, AT5G63905, BGLU25, AT5G18220, AT3G63020, RMI1, AT3G25990, AT4G15885, AT3G02420, AGP22, DRT100,
AT4G12700, AT2G41080, AT3G55140, AT5G43400, AT4G00890, CYP709B3, AT1G23300, AT5G61090, AT3G18260, MRE11, LCR53, PECT1, AT1G28180, LysoPL2, AT2G25460, ACX5, AT5G25580, AT2G45820, AT5G55210, AT3G01513, ORTHL, SDG20, AT3G59300, AT5G43910, QSOX1,
FOLT1, AT2G31600, AT4G30260, AT3G11580, AT3G12930, AT1G10400, ROD1, AT4G24030, AT1G67860, AT1G70209, RABA1c, MES15, GlcNAc1pUT1, AT5G49110, SWI3B, LACS7, AT2G04570, EXO70F1, CLE14, AT4G40000, AT4G30097, AT4G02360, AT5G04050, AT1G08910, EXO70G1,
AT5G42440, AT2G45406, AT3G23770, CLPP6, bHLH39, AT5G01980, RVE1, AT2G37555, CBL, AT3G16710, NERD, AT1G07820, RCF3, AT4G03460, AGD15, SYP51, AT2G30760, AT5G65205, AT4G02040, AT1G48160, AT4G00752, AT1G53530, MTM2, AT4G17440, AT5G20820,
AT4G03030, ATATH8, AT4G09649, DG1, AT4G25710, AT3G50895, AT3G54250, AT1G18910, VPS9A, AT1G26660, XXT4, AT1G31720, AT2G37585, AT5G55860, FIO1, AT4G16060, AT5G11850, AT4G05490, UGT75B2, AT3G56920, AT1G78790, SUC5, AT1G65870, AT1G53163, AT2G23820,
AT1G33050, AT2G02680, AT1G64625, AT4G18815, AT2G33000, AT4G29420, BFN1, AT3G27330, AT2G39750, BSK9, AT1G48360, NTMC2T5.2, FBS3, AT1G11230, AT1G60420, WOX14, AT2G42450, GGT2, SHI, WIN1, AGL103, AT5G11960, AT2G23321, TRM17, AT2G02370,
CAT7, AT3G14880, STI, PDE337, AT3G57020, PP2A-1, AT3G10190, AT3G50800, AT1G80325, AT4G23950, AT5G17090, AT3G12410, AT2G22690, AT2G25100, BRCC36B, AT1G05785, AT4G39520, TOC1, AT3G07870, AT5G43530, AT5G39570, SYP61, AT4G14100, ACR9, MBD6,
AT4G22250, FRS7, SS2, AT5G07315, AT1G34150, AT4G27875, AT1G06760, AT4G12825, AT2G35680, NIR1, AT4G04790, AT1G02270, ADR1-L1, AT4G32670, GRIK2, AT3G15251, RST1, AT2G36630, RABA1e, AT2G23672, AT2G44578, AGP17, AT5G53320, PRMT6, AT5G10080,
AT1G64255, AT5G17000, RPS15AD, AT1G55630, AT2G43540, AT1G08280, AT1G62130, AT5G27990, BSK3, GLDH, AT5G55350, AT1G72070, SPP, AT5G48650, AT1G71470, AT1G45180, AT1G76440, SUB1, AT1G01570, SCAMP2, AT1G01453, SEC, AT3G57700, AT1G70220, AT5G66780,
AT2G24550, WLIM1, AT2G42920, XT1, AT4G04990, AT3G56020, FCLY, AT3G09620, AT1G72740, GPAT9, AT1G62870, ERH3, AT3G30160, AT5G56940, IMPA-6, RanBPM, HSFB3, AT5G05530, RCD1, A/N-InvD, SPHK2, AT1G15930, EMB2758, AT5G10820, AT1G76510,
AT1G63420, CB5-E, ETR2, AT3G04830, HBT, AT3G48660, AT5G11490, AT5G02370, AT3G27630, AT4G12980, AT4G05090, AT4G29250, AT1G28140, AT5G05310, AT3G02710, AT3G60410, STP6, AT1G21651, CYP71A23, AT3G49200, SEC22, GSTL2, AT1G48570, AT4G32700, AT2G40420,
AT3G01300, AT1G71691, AT2G41150, AT3G16990, SULTR4;2, APE1, AGL99, AT5G62300, AT5G49580, TGH, AT1G72090, AT1G04910, AT2G39415, AT4G39560, ORG1, AT5G38212, AT5G17540, AT5G49138, TIM23-2, AT4G33100, ASA1, GTE2, PRP3, ABCI12, LIP1,
ITPK1, AT3G26147, SBP1, NAC017, AT2G06000, MAF1, AT1G75290, CRF7, EMB2219, AT5G40140, AT3G07025, AT5G37840, BGAL16, AT2G45060, AT3G46050, TH1, AT3G09585, MFP1, AT1G04670, AT2G04390, AT2G35615, BGLU43, AT2G21960, AT1G10530, AT1G15320,
AT5G06490, SDR5, NTRA, CUL3, VDAC5, AT1G04390, AT1G57620, HSFA1E, PHB2, TOM2B, AT3G05190, IQD25, AT1G56540, AT1G18270, ATS, AT5G17660, AT2G07676, AT3G60200, AT5G37530, AT1G32172, AT3G01331, AT4G21920, AT3G04181, AT3G07080, AT4G19220,
AHG1, CHX16, AT3G42660, AT1G76600, AT2G37150, AT1G47530, VIP1, AT2G33655, AT1G06620, AT3G56750, AT1G55930, TT5, GS1, AT4G34690, AT2G01410, AT2G27750, SCAMP5, RID3, AT2G22650, AT4G36270, HAI2, AT3G02370, AAE14, AT2G11005, AT1G47380,
AT4G07950, AT1G17160, AT1G53935, Y14, NFU4, AT1G67000, AT4G05070, AT4G02220, WRKY47, AT1G79080, DIS1, AT3G13223, AT1G63280, FBA4, AT1G13490, HDA15, AT4G34630, AT5G51510, AT5G02050, CCR1, AT5G01160, AT1G71850, AT4G25300, AT5G64680, AT1G22651,
RDUF2, AGT2, AT4G21740, EMB3120, AT1G80690, AT1G29250, AT3G09720, ZCF125, AT2G17140, AT5G19960, CHX3, AT3G04600, SmD3, RBP45A, AT5G09210, TBL45, SOL1, AT1G79260, AT5G41265, AT1G27480, AT5G16210, AT1G73980, REV7, ADL6, AT3G01790,
AT1G80120, AT3G21790, AT1G65000, AT1G49150, PUX3, AT1G02330, AT4G00990, AT3G11120, AT1G45207, AT3G19002, SDH2-1, AT1G64580, MSH6, SEF, AT2G31018, DCP2, AT1G21010, SPPL2, MAPR2, AT3G46150, AT5G47940, AT5G61610, HGO, MORF4, AT1G75335,
AT5G05550, AT3G46658, AT2G20670, DGK7, GLIP5, AT1G29680, AT3G02330, IAR4, AT1G03106, XPL1, AT3G48237, ARI2, OASA1, AT1G29041, MCCA, JAZ11, CYP98A9, bHLH071, AT3G19320, AT5G06280, AT3G61560, AT1G22720, SUVH2, AT2G42425, APC7,
AT4G03610, AT5G04170, SEC10, AT2G24990, AT3G49740, AT1G66890, AT1G77660, AT3G24070, AT2G15327, AT3G10930, STY8, SHV2, AT5G59945, AT5G67050, RPN8A, AT4G39160, AT2G34810, AT2G37480, SRO3, AT5G65400, AT1G11780, AT5G63830, AT4G17070, LAC11, AT4G05160,
MCT2, GH9B6, AT3G25013, CHR17, AT4G34840, AT4G03115, AT4G35905, AT2G35450, FSD3, LSF1, AT5G51630, AT5G02710, AT4G26675, ILP1, XND1, AT1G71780, FdC2, AT1G10660, BTI1, CRK1, AT5G27860, PKP-ALPHA, AT4G36520, MAC5A, ATOEP16-2,
AT1G24290, AT2G46220, TBL16, AT1G19025, AT3G27220, OSB3, AT1G55535, AT5G02615, PCL1, AT3G49925, iPGAM2, AT5G27980, AT4G00305, DHS2, AT3G53370, AT5G24710, AT4G29550, AT5G03930, AT3G27200, AT2G40205, RPA2, MEE23, PSAG, AT5G19370, AT1G30580,
AT1G12630, AT1G67400, AKINBETA1, EXL4, AT1G27060, STE1, AT4G19400, AT1G18430, AT3G49830, AT4G12010, AT4G31520, AT3G17280, AT2G03250, AT4G31420, AT1G45015, AT4G01328, PNT1, RIC3, AT2G35140, BPM1, AT1G25360, GAMMA-ADAPTIN 1, AT5G56880, CHR4, AT2G45126,
ZIP2, AT1G79540, AT4G21140, BEH3, CSLD6, ACBP4, AT5G03000, AT1G63300, RFC1, AT1G02965, FEY, AT1G06610, NF-YC6, EMB2730, COL3, AT5G02240, ATHXK4, CIB22, TTA1, RRS1, AT3G18880, APX6, AT1G80540, AT1G78620, MYC3,
AT2G45700, AT1G68960, KCS18, AT3G08920, LON1, AK-HSDH I, AT5G13890, AT1G16000, AT3G28925, AT4G25090, AT1G12470, AT5G08780, Tic20-I, AT5G15500, AT2G27480, AT2G42150, AT3G26580, AT5G18140, SETH5, AT5G16810, PLDP2, AT2G05755, AT5G14602, AT4G20310, PIRL7,
AT3G52765, AT5G44569, AT1G14600, AT1G26900, AT2G33847, AT1G07830, EX2, AT3G14431, TMN1, GTE3, NAC005, GLU2, AT4G33910, CHR18, AT1G71460, AT1G76170, AT2G33255, FLK, ILL1, SAR1, TO1, AT4G15000, AT2G47830, AT3G45965, AT1G20420,
HKL1, RECQ4A, EDE1, AT1G10320, FYD, MC4, AT5G10745, TRN2, BGLU1, AT1G09520, AT4G12115, ZIP11, MAPKKK9, IBS1, AT4G37530, UMAMIT1, AT2G44770, AT5G01881, AT2G41960, AT1G07615, AT3G14060, AT3G07930, AT4G20080, SPX1, AT3G55070,
MIR158b, AT1G63240, AT3G23170, AT3G02590, AT4G30880, ARP4A, DEG10, AT2G29670, AT5G59990, AT4G20770, AT1G12440, PANB2, PRA1.B3, LPPbeta, DGK3, AT3G02650, AT1G15165, AT3G18420, AT5G02550, ISPF, AT5G14260, RACK1C_AT, AT3G19520, AT4G37480, AT5G03560,
AT1G22810, AT4G33500, AT5G13600, RHS13, AT5G62930, AT5G20390, AT1G72175, EXPB4, XYLT, AT5G51170, AT3G24068, PnsL3, AT5G01280, KUF1, AT3G23200, AT1G52770, AT4G33940, DDB2, AT1G25530, SERAT3;2, AT1G31760, AT2G17710, EMB2771, AT4G22530, SETH1,
CCP3, VPS45, AT5G65560, AT1G20823, AT3G06240, AT2G30020, AT1G27260, AT5G61228, ARI8, SLOMO, AT4G35725, WRKY42, AT5G49640, AT5G58480, AT1G53010, AT3G13277, AT3G62920, AT3G15160, IDH-V, ROPGEF12, AT4G38950, ICK1, AT3G02840, KNAT6, MC2,
AT5G38460, AT1G24530, PAD2, NRPD2A, AT1G15060, EIF3E, Plsp2A, NIG, AT5G02850, RABA3, AT1G55805, AT4G15970, AT1G24310, LCR55, AT4G18590, AT5G26180, OPT2, AT3G02700, AT1G33330, CNGC10, AT1G15530, SSP5, AT5G24970, POR, AT3G25855,
AT1G02410, AT3G59630, AT1G19230, AT5G47170, AT5G44495, AT1G10095, AT1G02710, NAC053, AT5G24000, AT3G22968, AT1G65280, ELP2, SHOC1, EMF2, GIF3, AT4G19450, AT3G27180, UNE18, LDL1, AT1G55152, AT2G31410, AT4G31890, AT3G60897, RSR4, AT1G72820,
AT3G63390, AT1G71530, AT3G05602, AT2G27680, AT3G50430, MAP70-2, FHA2, AT3G58180, AT5G27460, MORF3, EMB2816, AT1G05205, RIBA3, AT3G46210, AT4G29790, NP3, AT5G64600, DL3, IRX3, HDH, AT5G40660, AT5G44710, AT4G13070, AT3G10526, MUB5,
AT4G33560, AT5G61990, AT3G15605, AT1G08270, AT5G14850, MS5, AT5G10190, AT3G09030, AT5G08750, AT2G45990, GH9B1, RHS12, AT4G19380, AT5G11570, PYL7, AT5G09760, AT2G34990, AT5G03380, AT2G07360, PFI, PYM, AT1G22540, AT1G54840, RSH3, AT1G07119,
AT4G36032, HHP2, TDP1, ENGase85B, AT4G15640, AT3G25120, AT5G42960, AT4G28230, FIS1B, AT1G27880, AT4G26450, AT1G47340, AT2G40650, ABCB12, 2A6, AT2G25760, RALF23, AT5G63900, GAUT3, PUB18, AT2G35760, PAP13, CDPK1, NAC077, emb1067,
AT5G54530, SDH2-2, NHL25, CCR4, AT1G70150, AT3G02740, MIR168b, AT3G62450, AT5G25470, CRR28, RIBA2, SK18, AT5G45745, RPL23AA, ALKBH2, AT4G34360, AT5G66590, AT3G01705, APL4, AT3G26490, AT4G25800, CXIP1, GATB, AT3G02450, CLUB,
ASIL1, AGC1.7, AT4G36180, AT5G64640, AT1G48315, CPSF160, AT3G02820, AT1G32250, AT3G26990, AT4G13400, AT4G08210, AT1G02350, AT3G25011, AT3G52710, AT1G23410, CLE20, AT4G10740, AT4G16765, AT2G42670, AT5G18630, GAMMA-H2AX, AT5G04160, AT3G11100, AT5G50900, AT5G57300,
AT5G16300, AT5G44300, PME3, AT2G37650, AT3G17340, AT2G41950, LOS2, AT4G31150, AT5G14030, AT5G40405, GPAT8, EXO70B2, TET12, TAF8, AT3G04000, AT5G27370, AT3G53690, AT3G09360, AT2G43690, AT1G20570, AT1G49170, AT4G02400, AT5G20060, AT3G22100, PRA1.G2,
AtLEA4-1, AT1G49650, CCC1, UBP24, AT3G25060, AT3G07215, AOX1C, PHT4;3, PFC1, ERL2, PLL3, AT1G50000, TRH1, NRPC1, MEI1, AT4G23500, AT5G53110, BZO2H3, AT4G14622, AT5G18790, AT1G06380, AT1G73160, NF-YB11, ELC, AT1G32220,
AT3G62620, ASHR2, AT3G06160, MEMB11, AT2G25130, AT2G18910, PHB3, AT1G68200, AT2G03850, ATSMC2, AT4G26120, AT5G10710, AT1G35660, AT1G20300, MORF1, AT5G39535, AT5G14011, MENG, MED21, AT1G04985, PIN1, AT2G38570, AT1G77200, NRPD2B, AT1G09460,
AT3G06895, AT4G12220, PRP39-2, AT1G80550, AT5G18320, SPL, NRPB7, AT1G69990, AT3G05280, AT3G09320, AT3G45040, HDG11, AGO5, AT2G25430, VIT1, AT1G32420, AT5G44760, Cpn60alpha2, NIG1, DRT102, CIP111, AT1G29540, AT3G20370, AT2G14830, AT3G62000,
AT5G05370, ARFA1B, AT3G45638, AGP20, AT5G40960, 4CL1, CYP722A1, AT3G05110, XXT5, PP2A, AT3G49370, AT3G49350, AT5G06590, AT2G44700, DPMS3, AAP2, AT1G31240, AT1G10690, AT2G37200, TPK2, AT5G22820, AT2G47115, AT1G13350, CLF, 2-Cys Prx B,
CYP81D4, AT5G65533, AT5G35930, HDA18, PP2C5, FMO GS-OX4, LIL3:2, STL2P, CYP86C4, AMK2, CYP81D5, AT5G19070, AT5G02830, AT1G50980, AT1G05060, AT2G29210, AT5G18700, SYP41, AT1G58050, eIFiso4G2, AT3G15480, AT2G21250, ABCI11, AT1G22860, ATI1,
AT5G60548, BPC6, AT4G21060, AT3G04950, AT3G13580, HMA3, AT2G17360, AT4G32605, AT1G30280, AT1G70350, MBF1A, AT3G06320, SDHAF2, AT3G12385, AT5G58340, COR15A, AT4G29490, AT2G01720, AT3G04650, AT2G45315, UTR3, AT3G50682, FHY1, IMPA-5, AT3G11591,
AT5G21378, AT5G26970, AT4G29680, EXO84B, AT3G03580, AT1G63850, EMB1865, MTP11, TIM23-1, AT1G48200, AT4G02760, UCN, AT5G55680, AT2G07825, EML3, AT1G64620, AT5G40645, PMDH1, RLK902, AT2G18340, AT5G17670, AT1G14205, AHP2, AT5G08770, bHLH11,
MLO5, GSL1, AT4G25390, COQ3, AT3G21810, AT1G29290, RAD23C, AT3G36659, AT4G26680, AT3G50845, AT5G63620, AT2G42240, HIPP27, AT1G77620, AT2G44735, IAA5, AT2G21260, AT1G56220, AT5G27920, AT2G20250, AT1G49390, AT3G29644, AT4G36660, AT1G23100, RD2,
AT3G01630, MBD9, AT2G03180, AT3G13175, AT2G42550, PnsB1, AT1G61700, bZIP48, ARR7, AT5G50220, NMT1, ANT1, AT3G15420, RLP44, UMAMIT47, AT2G32380, AT3G62280, AT4G00840, NAGK, GRL, AT5G19970, VFB1, AT3G25880, AT2G32090, DOF4.7,
AT3G50751, AT3G13410, AT1G31175, HEXO3, AT1G74730, WHY1, AT1G48210, AT5G17100, RPH1, RIP1, AT1G49520, OZF2, AT1G52730, AT5G01175, AT1G55160, AT4G24130, AT1G18030, SMO1-2, AT3G03290, AT3G07185, WRKY29, AT1G16800, VTI13, AT1G73750, AT4G15810,
AT3G11250, AT1G11220, CNGC6, AT2G23120, AT1G52347, HTB11, EMB1674, IQD16, AT5G03420, MOT1, AT1G22882, AT3G55680, NdhU, AHP5, AT5G04750, ADK, AT4G00040, AT3G24030, PTAC15, AT4G11355, AT3G08910, CRR2, AT1G19190, AT3G18215, AT3G49410,
AT1G74770, ICME-LIKE2, AT1G73320, AT5G23520, AT1G07170, AT2G43780, AT3G06545, AT3G21215, AT3G60300, AT5G09390, AT3G22180, TED7, AT4G40065, AT1G12810, AT3G15440, AT1G22550, PRP40B, AT1G51310, AT2G34100, OXA1, AT4G26210, AT1G76240, AT4G36440, NAC058, AT1G07860,
EMB3129, AT1G65020, AT3G48240, AT5G61310, AT2G28725, AT5G48530, AT1G28695, SOS5, STP7, AT1G73180, AT5G39520, AT1G02074, CNGC13, PDF1B, AT1G26218, NPL41, AT5G09540, AT4G38030, AKR4C11, emb2411, CHR5, MEE15, PSRP5, AT2G32550, RTL2,
AT2G23890, NHD1, WYR, NAC001, VAR3, AT5G20660, AT3G58760, AT3G61825, AT4G14310, AT5G47150, AT5G02960, GAD2, AT1G67865, AT5G07950, EDA6, SGP1, AT5G43680, THX, AT2G32450, AT4G10630, AT3G04820, IKU2, AT4G03150, NAC070, AT1G60990,
SIP3, AT3G27610, emb1129, PRXIIF, AT4G05475, AT2G25260, AT5G08630, AT3G05180, SIK1, OGG1, NTMC2T4, ECHIA, AT2G04230, AT4G01410, AT4G29390, AT2G47844, AT1G77890, AT5G19300, ADAP, AT5G38730, AT5G20550, AT4G34270, AT1G47330, AT4G28010, LSM3B,
PDK1, AT3G01329, AT4G14840, CPSF30, AT4G35295, AT3G58670, AT2G34585, AT5G21130, AT3G60590, AT5G39410, SYP43, COB, AT1G78860, MORF6, TRS120, AT1G64130, AT4G22940, PAB6, AT5G14540, AT1G74470, AT2G30830, DRM2, MGT7, ALE2, AT4G22350,
AT1G12730, AT4G16490, AT1G67340, AT1G71410, AT5G60963, COP13, DI21, AT1G11930, ARF17, AT2G42480, AT1G53770, AT5G60290, cPT4, AT5G61630, CPR5, CXE13, Phox4, AT1G61770, HDA05, EIF4B1, VFB3, AT3G21781, CTC1, AT1G16570, AT3G03320,
KCO6, AT3G18210, AT4G24440, AT1G31940, AT2G18770, OTP87, AT1G31220, AT5G65260, DER2.1, AT5G63085, AT1G31730, AT4G16190, AT1G60230, AT1G16790, AT5G16160, AT1G14230, AT3G27120, AT3G61035, AT1G03760, RLP52, FACE2, CRK37, MIF3, PPK1, PIN7,
AT3G25210, GLN1.3, AT2G25520, AT2G41130, AT4G12820, AGT3, APC3, AT4G34265, AT3G50050, PUP3, AT4G13010, AT2G47330, AT5G15060, AT5G58610, AT5G37350, AT5G24740, CCP2, AT5G51000, LSP1, AT4G22240, AT2G42390, AT4G36680, AT3G49400, COR15B, AT1G45110,
AT3G17250, AT4G26400, OTP80, AT4G15030, AT5G54569, AT4G09160, CRF9, PAB7, HCF109, AT5G18340, AT3G09630, AT3G46220, APY1, EDA14, AT5G09580, AT5G51900, AT1G04420, AT3G14185, AT5G58330, CMPG2, AT1G29700, BHLH92, AT2G08986, PAO3, AT5G27730,
AT5G16640, AT4G19190, AT5G17250, emb1473, AT4G15520, AT2G39670, AT4G25940, AT1G19620, AT5G40000, AT3G03880, AT4G29310, AT2G33006, AT5G07152, AT4G24840, AT4G30100, AT1G11660, CPI1, AT5G11720, MAD1, AT2G25200, AT5G49840, AT1G66245, AT1G17640, AT2G39260, AT1G66180,
AT3G01435, SWC2, AT1G49032, C4H, GIP1, FLS1, AT5G48040, AT1G71210, POP1, LCV3, AT4G21770, AT4G22758, AT4G28670, AT4G28068, OPT8, AT5G51400, AT1G62422, BBM, AT4G33760, AT5G60285, AT4G10950, AT1G49380, AT3G46160, AT1G14970, DDI1

Family: Trihelix
Product: sequence-specific DNA binding transcription factor
GEO sample: GSM1925673
